Organism: Mus musculus
Source: MSigDB 2026.2.Mm, Mammalian Phenotype Ontology

Members (18):
- Dlx5 (distal-less homeobox 5)
- Trps1 (transcriptional repressor GATA binding 1)
- Prkra (protein kinase, interferon inducible double stranded RNA dependent activator)
- Spry2 (sprouty RTK signaling antagonist 2)
- Ptch1 (patched 1)
- Chrd (chordin)
- Pax9 (paired box 9)
- Zic3 (zinc finger protein of the cerebellum 3)
- Gsc (goosecoid homeobox)
- Rspo2 (R-spondin 2)
- Dlx6 (distal-less homeobox 6)
- Tgfb2 (transforming growth factor, beta 2)
- Otx2 (orthodenticle homeobox 2)
- Zeb1 (zinc finger E-box binding homeobox 1)
- Tbx1 (T-box 1)
- Cacna1s (calcium channel, voltage-dependent, L type, alpha 1S subunit)
- Ednra (endothelin receptor type A)
- Hhat (hedgehog acyltransferase)

Gene list: MP_ABNORMAL_MANDIBULAR_CORONOID_PROCESS_MORPHOLOGY
any structural anomaly of the thin, flattened, triangular eminence that arises from the upper surface of the mandibular ramus (perpendicular portion); includes the attachment site to the temporal muscle
Exact source: MP:0004594
